# KB-1047C11.2

Organism: Homo sapiens
Source: miEAA, NPInter mature

microRNAs (1):
hsa-miR-106a-3p
